ZNF883 (zinc finger protein 883)
Homo sapiens, ChEA3 tissue library, circulatory

Content: genes co-expressed with the factor in samples of this tissue

Co-expressed genes (300):
LANCL1 RECK STRADB GYPE NKIRAS1 ZNF334 TRAK2 PCYOX1 GNPTAB VSTM5 ARHGEF25 C6orf89 LMO7 ZNF560 PKD2 PREPL LGALS3BP PDE5A ITGBL1 EPDR1 ANTXR1 GRAMD2B SNX18P12 WDR41 NPTN
EPB41L2 ASPH CATSPERT MFGE8 PTPN21 CALD1 RERGL CPED1 BP-2171C21.6 DIPK1A NHS RP11-136C24.3 FKTN MRAS EXT2 BAG2 IDS FMN2 NIPAL2 ETFDH MFAP5 ATP6V0A1 PRKG1 ACOX2 IRS1
OR7E12P AP3S2 RP11-673E1.3 MR1 PRRX1 EPG5 ADAMTS12 TMEM9B ARHGAP42 ITFG1 ATP6V1D NT5C2 ADAMTS1 RNLS XG VPS45 HIF1AN FOLR3 CYBRD1 LMO7DN ZNF404 ATPAF1 LARP6 SGPP1 ZFP28
PEX19 RP11-241F15.7 OSMR ADAM21 SEMA5A ZNF415 TCF21 NIPAL3 RAB7B METTL24 UMAD1 KIFAP3 NFASC ATP13A3 UST EDA2R OXTR BACE1 SCML2P2 CLMP SIDT2 IRAG1 TIMP3 FBXO9 PALS1
ECM1 CALR4P SERPINI1 ZNF433 GALNT5 GPC1 FAM8A1 MXRA8 CCBE1 CYTH3 RP11-266L9.6 HPS5 HEPH PCDHGA2 ZHX3 HEG1 ATP6AP2 LRRC4B LLNLR-285B5.1 FZD7 VASN ATXN10 PCOLCE2 RNF170 VPS37A
ENTPD4 ANGPT1 COL1A2 LIMA1 ZNF558 BBS9 EPS8 GCK CDH6 MYOZ1 VTI1B VSIR XXBAC-BPG248L24.12 EHBP1 SDC2 TMEM131 FSTL1 STXBP1 MINDY3 LOXL1 NSG1 NID2 FAM120B PRKAB2 PTPRQ
NT5C1B A4GNT PPP3CB FAM47E-STBD1 MAP1A HDHD2 PAPSS2 TMEM230 GYPB YAP1 GGT7 MXRA7 LMOD1 CLIP4 RP11-301M17.1 AC097374.2 PLBD2 FAM168A CAP2 JAKMIP3 TTLL7 CXCL12 EXT1 BP-21264C1.1 PIANP
NIPA1 SNAI2 SLC66A3 LOC102723475 NAP1L3 TEAD1 SFRP4 FAM81B MYLK C1orf198 EDIL3 CCIN TAS2R1 SARM1 LMLN LHFPL6 CPQ HHIPL1 OCRL MDGA1 GSTM4 RIMS4 COPZ2 SCOC TEAD3
LINC02881 RHOBTB3 KRABD1 MRGPRF STK38 ITGB1 MAGEE1 TMT1B COL1A1 CACNG7 PCOLCE DENND2B KDELR3 RP11-1281K21.1 ATP10D SSH1 BMS1P3 GMNC INHA SRPX ARHGEF40 PPIEL DTX4 STAC LAYN
HS6ST3 ATP2B4 NAALADL1 RGN FARP1 RRAS2 SEZ6L2 CYB5R2 GLT8D2 MAP6 RP11-241F15.1 SLC14A1 SEMA3C SLC4A4 PLPP7 FAS RP11-29H23.5 IL13RA2 SLC16A2 CHPF ZNF728 MAP7D2 ELOVL3 SPEG PGRMC2
PCDHB5 HEATR5A ADAMTS2 FIG4 THBS2 SGCE FGF1 CDC42EP3 UGP2 STAMBP GSDME C3orf18 GSTM2 CNST CCDC8 PCDHGB5 MAP9 DYNLL2 HTR2A SEC16B EMILIN1 HSPB8 CSMD2 HEXA HSPA12A
CD44 PCDHGA7 MFSD1 MEIS3 IGIP FAM231D TM6SF2 ARPP21 STAM AKR1C1 LGR4 PAM RHBDD1 GLIPR1 VCAN PID1 ASB1 CPS1 PRUNE2 SNX29 EXTL1 RASGRF2 CHST3 TCTN1 PRSS12
